Organism: Homo sapiens
Source: DisGeNET, all sources
Class: Neoplastic Process

Score below 0.1, mostly text-mined (28):
ALK, TNFRSF8, NOS1, NOS2, NPM1, TP53, DUSP22, ACTB, BCL2, CCR4, GLI1, GZMB, IL6, ITK, MDM2, MYC, PAX5, SYK, TRBV20OR9-2, TMOD1, TRAF1, TCL1A, TCL1B, CD274, IL21R,
IL22, IL21, MIR503HG

Disease: Anaplastic large cell lymphoma, ALK negative
UMLS: C1332078
